positive regulation of collateral sprouting (GO:0048672)
Rattus norvegicus, miEAA, GO Annotations indirect mature

microRNAs (8):
- rno-miR-34a-3p
- rno-miR-124-3p
- rno-miR-134-5p
- rno-miR-376b-5p
- rno-miR-206-3p
- rno-miR-125b-5p
- rno-let-7d-5p
- rno-miR-10b-5p
